Set: protein destabilization
Species: Homo sapiens
Database: Harmonizome dataset GO Biological Process Annotations 2015
Description: Any process that decreases the stability of a protein, making it more vulnerable to degradative processes or aggregation. (Gene Ontology, GO_0031648)
Link: http://amigo.geneontology.org/amigo/term/GO:0031648
Set type: biological process

Genes (25):
CCDC88C TRIM21 MUL1 CDC73 MDM2 PLK1 RNF139 FBXW11 ISOC2 SIRT1 PRKDC SOX17 SIAH1 SNCA ID1 BMP2 PEX2 FBXL3 CTSH MYLIP RNF5 SENP2 GSN BTRC DERL1
